MP_DECREASED_CIRCULATING_LUTEINIZING_HORMONE_LEVEL
Mus musculus, MSigDB 2026.2.Mm, Mammalian Phenotype Ontology

lower than normal levels in the bloodstream of LH, the hormone that regulates steroid production by the interstitial cells of the testis and the ovary

Exact source: MP:0002773

Members (20):
- Otx2 (orthodenticle homeobox 2)
- Irs2 (insulin receptor substrate 2)
- Gnrhr (gonadotropin releasing hormone receptor)
- Lats1 (large tumor suppressor)
- Sirt1 (sirtuin 1)
- Npepps (aminopeptidase puromycin sensitive)
- Clock (clock circadian regulator)
- Tnfaip3 (tumor necrosis factor, alpha-induced protein 3)
- Tacr2 (tachykinin receptor 2)
- Foxn1 (forkhead box N1)
- Ghr (growth hormone receptor)
- Sod1 (superoxide dismutase 1, soluble)
- Pgr (progesterone receptor)
- Kiss1r (KISS1 receptor)
- Lhcgr (luteinizing hormone/choriogonadotropin receptor)
- Cga (glycoprotein hormones, alpha subunit)
- Nr1h3 (nuclear receptor subfamily 1, group H, member 3)
- Prl (prolactin)
- Crtc1 (CREB regulated transcription coactivator 1)
- Chd7 (chromodomain helicase DNA binding protein 7)
